LGALS4 (Homo sapiens): relations recorded in MSigDB transcription factor motif sets

LGALS4 has its expression controlled by ETS2; HNF4A; SPI1.